# rpl13a

Organism: Homo sapiens
Source: Harmonizome dataset GeneRIF Biological Term Annotations
Set type: biological term
Association: gene-biological term associations from literature-supported statements describing functions of genes
Measurement: association by literature curation

ribosomal protein L13a. Ribosomes, the organelles that catalyze protein synthesis, consist of a small 40S subunit and a large 60S subunit. Together these subunits are composed of 4 RNA species and approximately 80 structurally distinct proteins. This gene encodes a member of the L13P family of ribosomal proteins that is a component of the 60S subunit. The encoded protein also plays a role in the repression of inflammatory genes as a component of the IFN-gamma-activated inhibitor of translation (GAIT) complex. This gene is co-transcribed with the small nucleolar RNA genes U32, U33, U34, and U35, which are located in the second, fourth, fifth, and sixth introns, respectively. As is typical for genes encoding ribosomal proteins, there are multiple processed pseudogenes of this gene dispersed throughout the genome. Alternatively spliced transcript variants encoding multiple isoforms have been observed for this gene. [provided by RefSeq, Jul 2012] (NCBI Entrez Gene Database, 23521)

Genes (4):
EEF1A1, RPL13A, RPS7, SRY
